Cd8+ T Cell Central Memory (id:108)
Homo sapiens, Enrichr library HuBMAP ASCT plus B augmented w RNAseq Coexpression

Set type: marker genes of a cell type
Resource: https://hubmapconsortium.github.io/ccf-asct-reporter/

Genes (101):
AOAH ARHGAP30 BIN2 CCL4 CCL5 CCR5 CD2 CD244 CD247 CD28 CD3D CD3E CD3G CD40LG CD48 CD5 CD52 CD6 CD8A CD8B CD96 CRTAM CST7 CTSW CXCR3
CYTH4 CYTIP DOK2 FASLG FCRL6 GBP5 GIMAP1 GIMAP5 GIMAP7 GNLY GPR171 GPR65 GZMA GZMB GZMH GZMK GZMM ICOS IL10RA IL12RB1 IL18RAP IL2RB IL2RG ITGAL ITK
JAML KLRB1 KLRC4-KLRK1 KLRK1 LTB LY9 MYO1F NCR3 NKG7 P2RY10 PRF1 PSTPIP1 PTPRC PYHIN1 SASH3 SCML4 SELL SH2D1A SIRPG SLA2 SLAMF1 SLAMF6 SNX20 TAGAP TBX21
THEMIS TIGIT TNFSF8 TRAC TRAF3IP3 TRAT1 TRAV12-2 TRAV13-1 TRAV4 TRBC1 TRBV19 TRBV2 TRBV29-1 TRBV5-1 TRBV7-2 TRBV7-9 TRDC TRGC2 TRGV10 TRGV2 UBASH3A XCL2 ZAP70 ZBP1 ZNF683
ZNF831
